Organism: Homo sapiens
Source: Harmonizome dataset DepMap CRISPR Gene Dependency
Set type: cell line
Association: gene-cell line associations by sensitivity of cell line to gene knockdown
Measurement: relative cell proliferation

Genes (804):
NMT2, HMBOX1, AFAP1, NFASC, SOX3, PTPRE, CTPS2, SERPINB9, C4orf51, ANXA2, FAM3C, TNIP2, C1orf141, HACD1, PSG3, PWWP2B, AMBN, SMIM19, ITGBL1, SHISAL1, GPC6, PCSK1, FAM216A, ANK2, KRT6B,
ACSM5, TIGD2, RAP2C, MAPK12, MYZAP, GLRB, GALNT11, DYRK2, GRID2IP, SUMO3, AIMP2, SLC17A3, MAN2A2, PRCD, ATG16L1, PRSS16, ACTA1, HLTF, ANKIB1, CX3CR1, GLUD2, GABARAPL2, POC5, PAEP, NR3C2,
GLRA3, ODF2, C4BPB, ZNF354C, CHPF, SORCS2, BDNF, CLEC4C, MTMR12, RNF214, C18orf63, EDEM1, PHF7, ORM1, MORF4L2, MANEA, SERPINB2, SLITRK1, NT5DC1, EMP3, GDF9, ARHGAP10, SLC33A2, LCN9, MMP25,
ANKRD2, ABHD13, ABLIM2, SAXO4, CLCN2, PDK3, APPBP2, KCTD3, MAPK8IP3, RNF183, RNF212, LUZP4, PLEKHA4, ARHGAP6, ATAT1, DGKQ, MAP3K13, TIMD4, TTC9, RAPGEF5, PRG4, ADAMTS17, PRSS55, CFAP43, GSTA3,
AEN, MMP7, TMEM175, SUGCT, CRY1, LYZL4, UBL4A, ACOT2, CMTM3, ARHGAP25, C14orf180, ABCA2, RNF133, STAT1, EDNRA, NKX6-2, EHHADH, ZSCAN18, ELAC1, INCA1, TRAM1L1, PRR23B, SCG2, ZMPSTE24, CIZ1,
TRAF3IP3, PREPL, LENEP, THSD7A, LUZP2, ANKRD6, LMF2, ASB7, PRND, CCDC25, PLEKHG1, MIER2, ALDH1A3, PIAS4, DPYSL5, TPD52L2, ENOX2, PPIF, TCEAL8, MAGT1, SPECC1, BAX, PCDHA9, PDE6G, GNGT2,
PLEC, METAP1D, KRTAP12-3, MR1, ZBED4, TMBIM1, LRRC8A, PRM1, NECAP1, FDCSP, LCOR, GPR55, KRTAP20-2, ANKRD1, LIAT1, SDCBP2, CATSPERT, PPIB, P4HA2, RP2, DDX50, TRIM26, LAX1, ARF5, AGXT2,
HOXA5, DYNC2I2, SLC6A11, SOX21, EHMT1, UBD, AMMECR1L, RIPPLY2, SRPX, CNTN2, ANXA1, TRAPPC12, MKRN2OS, SET, RAPSN, DHRS4L2, H2BW2, PARK7, TMEM150B, PEA15, DHRS2, SLC16A6, IRAG1, ACOT6, AP2B1,
FAM229B, GUCY2F, NPY, FAM24B, TMEM47, KPNA4, ACOT4, BMP6, SLC22A5, MOS, HOOK2, SURF2, IVL, ADRA1B, BEND5, REN, PCYOX1L, RAB3IP, PAX6, GLIPR1L2, TLE5, EFNB2, AMDHD2, LTA4H, MCUB,
SEMA4F, NXPE4, SAPCD2, ANO5, ARFGAP2, GPCPD1, ABCA7, MYO9A, DDIT3, SERPINB1, STOML1, KCNN2, ARL9, FBN2, GBE1, CCDC166, DAP, PLEKHA6, DGCR6L, GRIN3B, FBXL20, TRIM41, ABTB3, ADAM7, GSDMD,
CCL24, ANKRD16, TMEM192, H4C16, RAPGEF2, RBBP7, DOK7, PCDHA3, SHISA6, RAB33B, ADAT1, FCGR2A, CBY3, CFAP46, ZCCHC4, TAF15, USP17L10, IGHMBP2, RTL8C, SLC49A3, PTPRN2, TCAF1, ZNF764, GLI1, GALNT9,
SLAIN1, TAC3, PDIA4, BBS12, PROP1, PRKG1, LRCH3, MAP2K6, IL13RA2, RAI14, PRKN, HTR3E, DOK3, FAM43A, ZNF134, ARHGEF16, PIRT, TUBB2B, PPP4R3B, PHYKPL, NUDT14, SYAP1, TPD52, IRGM, FYN,
ADPRHL1, CAPN1, PAX2, PSG5, AKR1D1, MLPH, TEX36, LGALS1, ABCA9, BACE1, ADH4, MLF2, ZWILCH, HORMAD1, TLX1, ASNSD1, TNIK, POLM, PCDHA4, ITGAX, ATP2B4, HSD3B2, RCN1, GPC4, TAPBPL,
ARL10, SFTPA1, MAPK15, UNC119B, TRPT1, EFNA2, BMAL1, HPCAL1, MROH6, CIMAP1D, SHMT2, CALCB, MGAT5B, DNAJC2, PAOX, H3C7, F9, HPF1, APH1B, KRTAP19-5, ZNF212, ATP6V1C2, DEGS2, PCDHB12, GLOD5,
ADGRL4, AANAT, BHLHA15, LACC1, CDK18, PYCR3, C16orf90, TNS3, ENAH, ZNF211, IQSEC3, IPO4, CAMKV, PSG8, CHD1, TEX19, FRMPD4, NLRP4, ZFAND2B, BMP10, SLK, MYADML2, GAS6, MINDY3, TDP2,
MSRB1, FPR3, C10orf62, ARK2N, FAM174C, ZNF615, KTN1, SUN2, STUM, RNPEP, GHRL, MAP2K1, GNRH1, RASGEF1A, LOC105375355, MLYCD, MCRIP1, F8, PNPLA3, CRIM1, PTPRK, CCDC85C, CYP2C8, HCFC2, HIP1R,
PAAF1, EVC2, FAM170A, PLCE1, ELAVL4, BEST1, SEL1L, MYL5, MAT2B, MGMT, SYTL5, ZNF528, GATD1, H3C12, MAML1, P2RY12, DEFB116, CKB, ERCC6L2, EPS8, AGTPBP1, LIN7C, MMD2, GRPR, AQP12B,
NMNAT2, SLC45A3, ZC3HAV1L, FAM110C, TPGS1, NAIF1, COL4A1, PELI2, DNASE1L1, PLEKHO2, BRDT, C3orf70, ALAS2, B9D2, MPHOSPH6, SULT2B1, ACSF2, PCBD2, THAP5, ARL3, ZFYVE27, DNAAF6, BEST4, CD44, DST,
PPIC, ABHD16B, BRICD5, BOC, SLC15A1, ST6GALNAC4, YOD1, SLITRK5, PTPRZ1, CYTH3, MB, FAM149A, ALPG, ZNF12, CC2D1A, MANEAL, DNAAF1, FAM184A, CIPC, SLC22A9, STK16, C1orf198, CHST5, OTUB2, H4C9,
HSD17B8, RWDD1, H3-4, SELL, DAXX, MAPK1, PM20D2, UNC5A, GNGT1, ANKRD66, CBR4, HRC, IDUA, GALNT7, CNGA3, HSP90AB1, EPN1, TBC1D10B, SDCCAG8, RENBP, AGO1, PDIA2, CMTM6, DAB1, SEC22A,
CARD14, ZNF665, TMCC2, SMLR1, TARBP1, GLIPR2, SPEF2, GMPR, CEP83, IL36A, MTF2, NANOGNB, PGC, AVIL, NOXO1, OAS1, EVI2A, PLXNB2, GZMM, PSMB10, MPV17, PWWP3A, INSL5, DUSP6, NR0B2,
LAIR1, MTRR, TESK2, SMIM10, SCGN, MGAT4B, SLC5A12, IL23R, PFN3, S100A14, CHRNA4, ANKRD65, RBM38, EMP1, LZTS1, PHF6, MCF2L, ZYG11B, KLHL30, BCL7A, CELA2A, HMGN4, TMUB1, LRRC14, ARHGEF10L,
AURKC, BPIFA2, FXYD5, ARID3A, TUT4, LGSN, CLDN25, CNTNAP4, SLC35F6, EEF1D, TTLL9, FEV, RAB20, RHOG, RP9, ATAD3A, TC2N, ELAVL1, ADAMTSL5, FBXL15, SRRM5, GUCY1A1, FGF19, C6orf15, PSPN,
CCDC167, DCAF8L2, HAVCR1, SWT1, ATAD1, KLHL10, KIAA0232, PPP2R2C, MXD4, PLCZ1, SLC17A2, TRIM50, AGO3, POLK, CXCR3, ZC3HAV1, TNFSF11, TM7SF3, RIT1, PRODH, APOLD1, MYO7B, AQP3, BAIAP3, ENO2,
SPSB3, RAG1, LEMD1, MATN3, C21orf91, LIN7B, PIP, PRICKLE3, PRXL2C, NONO, MAGEC1, SMPD4, ZNF512, SCN2A, SMCHD1, PITX1, TNFSF9, OTUD3, UGGT2, GXYLT1, NLRP11, CCL16, LAGE3, KRTAP13-2, PALM3,
FAM120A, MOB3A, PITX2, MGST2, FGF8, PTPN21, MASP1, HELT, FGF21, TMPRSS7, FANCD2, DPEP1, E2F1, DIP2C, TEAD1, KCNA7, C2CD3, SH3BP2, MAST2, ENTPD3, SCGB2A2, EYA3, ZNF7, TRIM61, PEBP1,
CBX1, ANKRD29, FMR1NB, FYCO1, VIPAS39, PURG, ACE2, OAS2, GPR132, TRIP13, ACAP3, KPNA6, CXorf66, KRTAP19-7, DRD4, MAP7, SAFB, OGG1, AADAC, DGLUCY, MSI1, CD302, MSMP, LGALS9, REC114,
SIRPD, ADAT2, AKIP1, TARS3, PCDHB3, LCN2, LRRC8B, SLX4, TSSK3, MUC20, CARD16, NSUN7, GARIN3, GSDME, IL15, SORBS2, SLC35G2, ZNF585B, ALDH3A1, SRPK2, CPB1, RBM44, GLRA1, MZF1, ZNF91,
ANKRD28, ABAT, KIAA1549L, ZNF213, PPM1D, PTH2, FAHD2A, SLC25A43, SPEG, BRD1, RSPH6A, CD164L2, FAT1, KRTAP10-10, DAZAP1, RDM1, GOLGA2, HSPA14, B3GALNT1, SLC23A1, DCAF12, DDX25, BTG2, MRS2, TNFRSF12A,
HIF1AN, IRAK1BP1, CD59, FAM53A, SRXN1, CYB5R4, THUMPD3, BTBD3, PARN, AXL, TRIM68, DDRGK1, ZNF730, SDHAF3, DNM1, ZNF841, ZFYVE16, URGCP, TBC1D15, CPN2, MCTS1, TMEM81, ITGB7, AKR1B15, EDDM3B,
HTR2B, KRTAP5-9, ZNF653, USP1, CRMP1, ARSJ, KRT222, TOMM7, PIDD1, BRAP, C10orf88, RNF135, ADGRA1, TPBG, EXD3, OS9, RBMS2, ATG3, DET1, NTN1, GGH, CD276, HTT, DCLRE1A, RABL2B,
FCHO2, AP3M1, GPR85, CDC42SE1, SLC60A1, LRRC58, RAP1B, PEX1, GET4, HOXB1, LRRTM2, TBXA2R, GON4L, FAM185A, PARPBP, RETN, B3GNT8, UTP14C, CKAP2, TIPRL, DBP, AFF4, TMPRSS9, PNMA1, TMEM121,
GOLGA1, CDR2L, RNASEH2A, PKP4

Set: DBTRG05MG
Link: https://depmap.org/portal/cell_line/ACH-000863
